microRNA set: pH-gated chloride channel activity (GO:0061797)
Species: Mus musculus
Database: miEAA, GO Annotations indirect mature

microRNAs (17):
mmu-miR-122-5p, mmu-miR-1264-3p, mmu-miR-139-5p, mmu-miR-194-5p, mmu-miR-24-3p, mmu-miR-3106-5p, mmu-miR-3475-3p, mmu-miR-369-3p, mmu-miR-374b-5p, mmu-miR-3961, mmu-miR-466b-3p, mmu-miR-466c-3p, mmu-miR-466l-3p, mmu-miR-466p-3p, mmu-miR-5114, mmu-miR-5133, mmu-miR-546
